Gene set: MP_DECREASED_SARCOMERE_LENGTH
Species: Mus musculus
Database: MSigDB 2026.2.Mm, Mammalian Phenotype Ontology
Description: recuction in the distance between Z bands in the sarcomere
Exact source: MP:0014921

Members (9):
- 3425401B19Rik (RIKEN cDNA 3425401B19 gene)
- Cap2 (cyclase associated actin cytoskeleton regulatory protein 2)
- Cxadr (coxsackie virus and adenovirus receptor)
- Lmod2 (leiomodin 2 (cardiac))
- Lmod3 (leiomodin 3 (fetal))
- Neb (nebulin)
- Rbm20 (RNA binding motif protein 20)
- Ttn (titin)
- Xirp1 (xin actin-binding repeat containing 1)
